Disease: Neurodevelopmental Disorder with Spastic Quadriplegia and Brain Abnormalities with or without Seizures
Species: Rattus norvegicus
Database: Rat Genome Database disease ontology annotations
Identifier: DOID:9009173
Synonyms: Elhattab-Alkuraya syndrome; NEDSBAS; WDR45B-related condition
Parent terms: is a spastic quadriplegic cerebral palsy; is a Neurodevelopmental Disorders
Evidence codes: ISO sequence orthology

Genes annotated directly (1):
- Wdr45b (WD repeat domain 45B): ISO from OMIM; ISO from ClinVar PMID:25741868
